Organism: Homo sapiens
Source: Harmonizome dataset Pathway Commons Protein-Protein Interactions
Set type: interacting protein
Association: protein-protein associations from low-throughput or high-throughput protein-protein interaction data
Measurement: association by data aggregation

Genes (135):
- ACIN1 (apoptotic chromatin condensation inducer 1)
- ADNP (activity dependent neuroprotector homeobox)
- AGPS (alkylglycerone phosphate synthase)
- AIFM1 (apoptosis inducing factor mitochondria associated 1)
- AKAP8 (A-kinase anchoring protein 8)
- AKAP8L (A-kinase anchoring protein 8 like)
- ATG2B (autophagy related 2B)
- ATP2A3 (ATPase sarcoplasmic/endoplasmic reticulum Ca2+ transporting 3)
- BAG2 (BAG cochaperone 2)
- BAZ1B (bromodomain adjacent to zinc finger domain 1B)
- BCLAF1 (BCL2 associated transcription factor 1)
- BDH1 (3-hydroxybutyrate dehydrogenase 1)
- CAD (carbamoyl-phosphate synthetase 2, aspartate transcarbamylase, and dihydroorotase)
- CALU (calumenin)
- CCT3 (chaperonin containing TCP1 subunit 3)
- CCT4 (chaperonin containing TCP1 subunit 4)
- CEBPZ (CCAAT enhancer binding protein zeta)
- CLPB (ClpB family mitochondrial disaggregase)
- CPT1A (carnitine palmitoyltransferase 1A)
- DDX20 (DEAD-box helicase 20)
- DDX27 (DEAD-box helicase 27)
- DICER1 (dicer 1, ribonuclease III)
- DKC1 (dyskerin pseudouridine synthase 1)
- DNAJA1 (DnaJ heat shock protein family (Hsp40) member A1)
- DNAJA2 (DnaJ heat shock protein family (Hsp40) member A2)
- DNAJA3 (DnaJ heat shock protein family (Hsp40) member A3)
- DNAJB11 (DnaJ heat shock protein family (Hsp40) member B11)
- DNAJB2 (DnaJ heat shock protein family (Hsp40) member B2)
- DNAJB6 (DnaJ heat shock protein family (Hsp40) member B6)
- DNTTIP2 (deoxynucleotidyltransferase terminal interacting protein 2)
- E2F1 (E2F transcription factor 1)
- E2F2 (E2F transcription factor 2)
- E2F3 (E2F transcription factor 3)
- E2F4 (E2F transcription factor 4)
- EBNA1BP2 (EBNA1 binding protein 2)
- ERLIN2 (ER lipid raft associated 2)
- ESR1 (estrogen receptor 1)
- ETV5 (ETS variant transcription factor 5)
- GCFC2 (GC-rich sequence DNA-binding factor 2)
- GCN1 (GCN1 activator of EIF2AK4)
- GEMIN2 (gem nuclear organelle associated protein 2)
- GEMIN4 (gem nuclear organelle associated protein 4)
- H1-10 (H1.10 linker histone)
- H3-4 (H3.4 histone, cluster member)
- H3C2 (H3 clustered histone 2)
- H4C6 (H4 clustered histone 6)
- HDAC11 (histone deacetylase 11)
- HEATR1 (HEAT repeat containing 1)
- HHIP (hedgehog interacting protein)
- HJURP (Holliday junction recognition protein)
- HSD17B12 (hydroxysteroid 17-beta dehydrogenase 12)
- HUWE1 (HECT, UBA and WWE domain containing E3 ubiquitin protein ligase 1)
- IGF2BP3 (insulin like growth factor 2 mRNA binding protein 3)
- IK (IK cytokine)
- IKZF1 (IKAROS family zinc finger 1)
- KDM1A (lysine demethylase 1A)
- MAIP1 (matrix AAA peptidase interacting protein 1)
- MCCC2 (methylcrotonyl-CoA carboxylase subunit 2)
- MDN1 (midasin AAA ATPase 1)
- MLF2 (myeloid leukemia factor 2)
- MSH6 (mutS homolog 6)
- MYC (MYC proto-oncogene, bHLH transcription factor)
- MYCBP2 (MYC binding protein 2)
- NCOA3 (nuclear receptor coactivator 3)
- NDUFA10 (NADH:ubiquinone oxidoreductase subunit A10)
- NOP2 (NOP2 nucleolar protein)
- NOP56 (NOP56 ribonucleoprotein)
- NUP133 (nucleoporin 133)
- NUP153 (nucleoporin 153)
- NUP85 (nucleoporin 85)
- NUP93 (nucleoporin 93)
- NUP98 (nucleoporin 98 and 96 precursor)
- OBI1 (ORC ubiquitin ligase 1)
- PAXBP1 (PAX3 and PAX7 binding protein 1)
- PDCD11 (programmed cell death 11)
- PES1 (pescadillo ribosomal biogenesis factor 1)
- PHIP (PHIP subunit of CUL4-Ring ligase complex)
- PML (PML nuclear body scaffold)
- PNN (pinin, desmosome associated protein)
- POLR2A (RNA polymerase II subunit A)
- POLR2B (RNA polymerase II subunit B)
- PPAN (peter pan homolog)
- PPP6R1 (protein phosphatase 6 regulatory subunit 1)
- PPP6R3 (protein phosphatase 6 regulatory subunit 3)
- PRKDC (protein kinase, DNA-activated, catalytic subunit)
- PRPF6 (pre-mRNA processing factor 6)
- RB1 (RB transcriptional corepressor 1)
- RBM12B-AS1 (RBM12B antisense RNA 1)
- RBM14 (RNA binding motif protein 14)
- RBM22 (RNA binding motif protein 22)
- RBM28 (RNA binding motif protein 28)
- RBM34 (RNA binding motif protein 34)
- RCN1 (reticulocalbin 1)
- RCN2 (reticulocalbin 2)
- RCOR2 (REST corepressor 2)
- RIF1 (replication timing regulatory factor 1)
- RRP12 (ribosomal RNA processing 12 homolog)
- RUNX1 (RUNX family transcription factor 1)
- SEC16A (SEC16 homolog A, endoplasmic reticulum export factor)
- SF3A1 (splicing factor 3a subunit 1)
- SF3B2 (splicing factor 3b subunit 2)
- SIRT7 (sirtuin 7)
- SLC25A42 (solute carrier family 25 member 42)
- SMC1A (structural maintenance of chromosomes 1A)
- SMC3 (structural maintenance of chromosomes 3)
- SMC4 (structural maintenance of chromosomes 4)
- SMN2 (survival of motor neuron 2, centromeric)
- SNW1 (SNW domain containing 1)
- SON (SON DNA and RNA binding protein)
- SRRM2 (serine/arginine repetitive matrix 2)
- STAG1 (STAG1 cohesin complex component)
- SUGT1 (SGT1 assembly cochaperone of MIS12 kinetochore complex)
- SUMO2 (small ubiquitin like modifier 2)
- SYNE2 (spectrin repeat containing nuclear envelope protein 2)
- TFIP11 (tuftelin interacting protein 11)
- THRAP3 (thyroid hormone receptor associated protein 3)
- TTC27 (tetratricopeptide repeat domain 27)
- TTF2 (transcription termination factor 2)
- UBC (ubiquitin C)
- UBR5 (ubiquitin protein ligase E3 component n-recognin 5)
- UTP14A (UTP14A small subunit processome component)
- UTP18 (UTP18 small subunit processome component)
- UTP4 (UTP4 small subunit processome component)
- UTP6 (UTP6 small subunit processome component)
- WDR33 (WD repeat domain 33)
- WDR36 (WD repeat domain 36)
- WDR74 (WD repeat domain 74)
- WRNIP1 (WRN helicase interacting protein 1)
- XAB2 (XPA binding protein 2)
- YBX2 (Y-box binding protein 2)
- YBX3 (Y-box binding protein 3)
- YLPM1 (YLP motif containing 1)
- ZFR (zinc finger RNA binding protein)
- ZMYM2 (zinc finger MYM-type containing 2)
- ZNF326 (zinc finger protein 326)

Gene set: ATAD2
ATPase family, AAA domain containing 2. A large family of ATPases has been described, whose key feature is that they share a conserved region of about 220 amino acids that contains an ATP-binding site. The proteins that belong to this family either contain one or two AAA (ATPases Associated with diverse cellular Activities) domains. AAA family proteins often perform chaperone-like functions that assist in the assembly, operation, or disassembly of protein complexes. The protein encoded by this gene contains two AAA domains, as well as a bromodomain. [provided by RefSeq, Jul 2008] (NCBI Entrez Gene Database, 29028)
Link: http://www.ncbi.nlm.nih.gov/gene/29028
